GO term: L-tyrosine transmembrane transporter activity
Species: Candida parapsilosis CDC317
Database: Gene Ontology annotations
Description: Enables the transfer of L-tyrosine from one side of a membrane to the other. L-tyrosine is 2-amino-3-(4-hydroxyphenyl)propanoic acid.
Identifier: GO:0005302
Synonyms: L-tyrosine permease activity
Parent terms: is a aromatic amino acid transmembrane transporter activity; is a L-amino acid transmembrane transporter activity
Aspect: molecular function
Evidence codes: IEA electronic annotation

Genes annotated directly (1):
- CPAR2_808640 (uncharacterized protein): enables, IEA
